Relations of Homo sapiens OR4F21 in curated interaction databases, through Pathway Commons

OR4F21 interacts with RAB34 (IntAct/BioGRID) [PMID 30021884].